# vesicoureteral reflux

Organism: Homo sapiens
Source: Alliance of Genome Resources disease annotations
Evidence codes: IAGP association of genotype and phenotype; IEA electronic annotation; IEP expression pattern

A ureteral disease characterized by backward flow of urine from the urinary bladder into the ureter.

Associated genes (10):
- IGF1R (insulin like growth factor 1 receptor): marker, IEP PMID:14760498
- CSF1 (colony stimulating factor 1): marker, IEP PMID:12110011
- IFNG (interferon gamma): implicated, IAGP PMID:22906585
- ROBO2 (roundabout guidance receptor 2): implicated, IAGP
- SOX17 (SRY-box transcription factor 17): implicated, IAGP
- AGTR1 (angiotensin II receptor type 1): marker, IEP PMID:11819209
- HAVCR1 (hepatitis A virus cellular receptor 1): marker, IEP PMID:23200959
- UPK3A (uroplakin 3A): implicated via orthology, IEA based on Upk3a (Mmu)
- AGTR2 (angiotensin II receptor type 2): marker, IEP PMID:11819209 | implicated, IAGP PMID:15470205
- TNXB (tenascin XB): implicated, IAGP

Shown not to apply (1):
- AGTR2 : not implicated, IAGP PMID:12187255

Further genes annotated to more specific terms (15):
- BMP4 (bone morphogenetic protein 4)
- CHRNA3 (cholinergic receptor nicotinic alpha 3 subunit)
- DSTYK (dual serine/threonine and tyrosine protein kinase)
- HSPA1B (heat shock protein family A (Hsp70) member 1B)
- LIFR (LIF receptor subunit alpha)
- MMP9 (matrix metallopeptidase 9)
- NRIP1 (nuclear receptor interacting protein 1)
- PAX2 (paired box 2)
- TBX18 (T-box transcription factor 18)
- TIMP1 (TIMP metallopeptidase inhibitor 1)
- ZNG1A (Zn regulated GTPase metalloprotein activator 1A)
- ZNG1B (Zn regulated GTPase metalloprotein activator 1B)
- ZNG1C (Zn regulated GTPase metalloprotein activator 1C)
- ZNG1E (Zn regulated GTPase metalloprotein activator 1E)
- ZNG1F (Zn regulated GTPase metalloprotein activator 1F)

Identifier: DOID:9620
Synonyms: vesico-ureteral reflux; vesicoureteral reflux 1; VUR; VUR1
Parent terms: is a ureteral disease; is a bladder disease
Child terms with annotated genes: congenital anomalies of the kidney and urinary tract (15)
